circulatory system process
Rattus norvegicus, Gene Ontology annotations

An organ system process carried out by any of the organs or tissues of the circulatory system. The circulatory system is an organ system that moves extracellular fluids to and from tissue within a multicellular organism.

Identifier: GO:0003013
Parent terms: is a system process
Child terms with annotated genes: heart process (104); lymph circulation (2); vascular process in circulatory system (293); blood circulation (506); vasomotion (1)
Aspect: biological process
Further genes annotated only to more specific terms: 537
Evidence codes: IEA electronic annotation

Genes annotated directly (1):
- Svep1 (sushi, von Willebrand factor type A, EGF and pentraxin domain containing 1): involved in, IEA
